# MYT1L (myelin transcription factor 1 like)

Organism: Homo sapiens
Source: ChEA3 tissue library, brain
Content: genes co-expressed with the factor in samples of this tissue

Co-expressed genes (300):
ERICH3, NRXN1, SLC4A10, PPFIA2, PLCB1, SCN2A, PCLO, NEGR1, GRIA2, KCNMA1, GRM5, KCNB1, UNC13A, UNC80, SMARCA2, JAKMIP1, SGIP1, MEF2C, TTLL7, DOCK3, PRKCB, STXBP5L, FRRS1L, RGS7, RBFOX1,
ERC2, SYT1, GABRB2, FRMPD4, DLGAP1, GPRASP1, GRIA3, RYR2, IPCEF1, MYO5A, SCN8A, CACNB4, KALRN, GRIK2, KCNQ5, CREG2, KIF3A, ARHGAP20, HIVEP2, KRT222, CACNA1E, REPS2, KCNH1, ATP2B2, HLF,
GRIN2A, NTRK3, LONRF2, PDE4DIP, CADM2, DLG2, DLGAP2, ANK3, SYNE1, GABRG2, LRFN5, GABRA1, RGS7BP, C11orf87, HCN1, BTBD8, LRRC7, KCNC2, CNKSR2, ANKS1B, GABRA2, CDKL5, FBXW7, KCNS2, TMOD2,
KCNA2, STXBP5, C4orf50, ST8SIA3, RIMS1, GPM6A, ADGRB3, ARHGAP26, PEX5L, SLC24A2, ARFGEF3, AK5, NALCN, ITPR1, DOCK4, PPP3CA, NBEA, SORL1, CYRIA, ANKRD36, DPY19L2P1, KCTD16, ARHGEF9, PLPPR4, HECW1,
AJAP1, AKT3, CACNG8, TSPYL2, ATP2B3, DNM3, MYRIP, ADAM22, KIF5C, CRACDL, BRINP2, MRTFB, PREPL, ATP8A2, MYCBP2, CHN1, SV2B, ZNF365, MAP3K5, CNTN1, CALM1, ACSL6, CHRM3, OPCML, SLC7A14,
PDZD2, FMN1, HERC1, CACNA1C, PRKCE, RNF112, PDE2A, TSPOAP1, ATP9A, PRKACB, VSNL1, GDA, CACNA1B, SAMD12, NAPB, FRY, DOK6, CDK5R1, NAP1L2, AKAP11, KIAA1549L, PIK3R1, NR3C2, VSTM2A, ZBTB18,
ANK2, GPR61, OPTN, KIAA0319, CYP46A1, ATP2B1, DGKI, CLASP2, GABRA4, SCN3B, GLS, SYN2, GPR179, HTR2A, ELMOD1, UNC79, PSD3, SPTBN1, TRHDE, PTPRT, DOCK9, HPCAL4, ARHGEF12, THRB, GRIN2B,
SPARCL1, DNAJC6, SYT16, ZDHHC23, MAGI2, PTPN5, SCN1A, NECAB1, SHISA7, C1orf115, RAPGEF2, SPTAN1, PPP2R2C, PEG3, SUSD4, LMO3, CCDC144A, KCNV1, RIMBP2, KSR2, LRRK2, FAM153A, NTM, CPEB3, HS6ST3,
CBLN2, CACNA2D3, CHD5, MAP1A, KCNQ3, RAPGEF5, CACNA2D1, ARHGAP21, GUCY1B1, RAB11FIP4, MAP7, SERPINI1, EPHA6, RASGRF1, LRP1B, SVOP, HSPA12A, TRANK1, GS1-259H13.7, CHL1, ADCY1, RAPGEF4, HYDIN2, SNAP25, PNMA3,
GUCY1A2, UNC13C, SPTBN4, KPNA5, MCF2L2, RXFP1, ARHGAP32, TCEAL6, FAM135B, SHANK2, AP3B2, NMNAT2, SORBS1, CAMSAP2, ASTN1, GCC2, PPP2R2B, GAD2, OLFM1, HRH2, TNR, ADCY2, DCLK1, CNNM1, CAMK1D,
ATXN1, ITSN2, RTN4, INPP4A, HOMER1, CACNA1I, NSF, CTNNA2, SLC8A1, GABRG1, AP000769.1, GFOD1, RP11-556G22.1, MICU3, GPR158, RASGEF1A, PI4KA, DPP6, NIPAL2, SULT4A1, MAP2, VPS13D, CSMD1, SNAP91, ZNF483,
BSN, BRINP1, CLIP4, LSAMP, PPP3R1, KCNT1, SHC3, LMO7, ZNF25, EPS15, TMEM132B, AAK1, SLC9A6, KIAA1328, CLCN4, RIMS2, SULT1B1, DYNC1I1, PM20D1, ATP8A1, CAMK2A, NPM2, GRAMD1B, SH3GL3, FAM153B
